diffuse large B-cell lymphoma
Rattus norvegicus, Rat Genome Database disease ontology annotations

A large B-cell lymphoma that is consisting of medium-sized to large B cells with a diffuse growth pattern.

Identifier: DOID:0050745
Synonyms: diffuse histiocytic lymphoma; diffuse histiocytic lymphomas; diffuse large cell lymphoma; diffuse large-cell lymphomas; diffuse large lymphoid lymphoma; DLBCL
Parent terms: is a large B-cell lymphoma
Evidence codes: ISO sequence orthology; ISS sequence or structural similarity

Genes annotated directly (61):
- Cd22 (CD22 molecule): treatment, ISO PMID:25708834
- Malt1 (MALT1 paracaspase): ISO from CTD PMID:21173233
- Cd79b (CD79b molecule): ISO from CTD PMID:21173233; ISO PMID:25347427; ISO PMID:28803429 | severity, ISO PMID:31609782 | treatment, ISO PMID:25708834
- Cdkn2a (cyclin-dependent kinase inhibitor 2A): ISO from CTD PMID:21325069
- Bcl2l2 (Bcl2-like 2): disease progression, ISO PMID:28094768
- Prdm1 (PR/SET domain 1): disease progression, ISO PMID:22321048
- Bcl2 (BCL2, apoptosis regulator): ISO from CTD PMID:16081686
- Immp2l (inner mitochondrial membrane peptidase subunit 2): ISO from CTD PMID:27356265
- Pik3cd (phosphatidylinositol-4,5-bisphosphate 3-kinase, catalytic subunit delta): ISO from CTD PMID:21173233
- Dnmt3a (DNA methyltransferase 3 alpha): ISO from ClinVar PMID:25363760
- Nectin2 (nectin cell adhesion molecule 2): ISO from CTD PMID:27356265
- Sod2 (superoxide dismutase 2): ISO from CTD PMID:16081686
- Rangap1 (RAN GTPase activating protein 1): ISO from CTD PMID:27150054
- Nom1 (nucleolar protein with MIF4G domain 1): ISO from CTD PMID:22474449
- Ezh2 (enhancer of zeste 2 polycomb repressive complex 2 subunit): ISO from CTD PMID:20081860; ISO PMID:28438623
- Mthfr (methylenetetrahydrofolate reductase): susceptibility, ISO PMID:17712558
- Braf (B-Raf proto-oncogene, serine/threonine kinase): ISO from ClinVar
- Pik3cb (phosphatidylinositol-4,5-bisphosphate 3-kinase, catalytic subunit beta): ISO from CTD PMID:21173233
- Icam1 (intercellular adhesion molecule 1): disease progression, ISO PMID:12598355
- Cd40 (CD40 molecule): susceptibility, ISO PMID:20473910
- Smurf2 (SMAD specific E3 ubiquitin protein ligase 2): ISS from MouseDO
- Prdx4 (peroxiredoxin 4): ISO from CTD PMID:16081686
- B2m (beta-2 microglobulin): ISO from CTD PMID:7688627
- Pten (phosphatase and tensin homolog): ISO from ClinVar PMID:17526800
- Dicer1 (dicer 1 ribonuclease III): disease progression, ISO PMID:25195038
- Cdk1 (cyclin-dependent kinase 1): ISO from CTD PMID:19223503
- Pdpk1 (3-phosphoinositide dependent protein kinase-1): ISO from CTD PMID:21173233
- Skp2 (S-phase kinase associated protein 2): ISO from CTD PMID:18850583
- Prmt5 (protein arginine methyltransferase 5): ISO from CTD PMID:31123343
- Irf4 (interferon regulatory factor 4): disease progression, ISO PMID:15701085
- Gstm1 (glutathione S-transferase mu 1): treatment, ISO PMID:20303013
- Fcgr2a (Fc gamma receptor 2A): disease progression, ISO PMID:27282998
- Tbl1xr1 (TBL1X/Y related 1): ISO from ClinVar PMID:16492805
- Bcas2 (BCAS2, pre-mRNA processing factor): ISO from CTD PMID:27356265
- Gstp1 (glutathione S-transferase pi 1): susceptibility, ISO PMID:19338043
- Pik3cg (phosphatidylinositol-4,5-bisphosphate 3-kinase, catalytic subunit gamma): ISO from CTD PMID:21173233
- Gli1 (GLI family zinc finger 1): ISO from CTD PMID:21625222
- Myc (MYC proto-oncogene, bHLH transcription factor): ISO from CTD PMID:27356265
- Ccdc86 (coiled-coil domain containing 86): ISO from CTD PMID:23828858
- Fas (Fas cell surface death receptor): ISO from CTD PMID:26192916
- Abcb1a (ATP binding cassette subfamily B member 1A): ISO from CTD PMID:21325069
- Myd88 (MYD88, innate immune signal transduction adaptor): ISO from CTD PMID:25049379; ISO PMID:25347427; ISO PMID:28803429 | severity, ISO PMID:31609782
- Bcl6 (BCL6, transcription repressor): ISO PMID:11821949 | disease progression, ISO PMID:15701085
- Abcg2 (ATP binding cassette subfamily G member 2): ISO from CTD PMID:21625222
- Alk (ALK receptor tyrosine kinase): ISO from CTD PMID:22474449
- Cat (catalase): ISO from CTD PMID:16081686
- Kmt2d (lysine methyltransferase 2D): ISO from CTD PMID:21804550
- Tp53 (tumor protein p53): ISS from MouseDO
- Cltc (clathrin heavy chain): ISO from CTD PMID:22474449
- Card11 (caspase recruitment domain family, member 11): ISO PMID:18323416; ISO from CTD PMID:25049379
- Gstt1 (glutathione S-transferase theta 1): severity, ISO PMID:20303013
- Rps6kb1 (ribosomal protein S6 kinase B1): ISO from CTD PMID:19223503
- Syk (spleen associated tyrosine kinase): ISO from CTD PMID:33782605
- Sod3 (superoxide dismutase 3): ISO from CTD PMID:16081686
- Sec31a (SEC31 homolog A, COPII component): ISO from CTD PMID:22474449
- Pik3ca (phosphatidylinositol-4,5-bisphosphate 3-kinase, catalytic subunit alpha): ISO from CTD PMID:21173233
- Cd79a (CD79a molecule): ISO from CTD PMID:25049379
- Txnip (thioredoxin interacting protein): ISO from CTD PMID:16081686
- Prdx3 (peroxiredoxin 3): ISO from CTD PMID:16081686
- Il21r (interleukin 21 receptor): ISO PMID:11821949
- Mki67 (marker of proliferation Ki-67): disease progression, ISO PMID:20919850

Shown not to apply (1):
- Nfkbia (NFKB inhibitor alpha): no association, ISO PMID:15198731
